microRNA set: Alanine, aspartate and glutamate metabolism
Species: Rattus norvegicus
Database: miEAA, KEGG mature

microRNAs (2):
- rno-miR-23a-3p
- rno-miR-500-3p
